Organism: Homo sapiens
Source: miEAA, miRWalk GO mature

microRNAs (84):
hsa-let-7a-5p, hsa-let-7c, hsa-let-7c-5p, hsa-let-7e-5p, hsa-miR-1-3p, hsa-miR-100-5p, hsa-miR-103a-3p, hsa-miR-122-5p, hsa-miR-124-3p, hsa-miR-125b-5p, hsa-miR-128-3p, hsa-miR-130b-3p, hsa-miR-136-5p, hsa-miR-138-5p, hsa-miR-143-3p, hsa-miR-148a-3p, hsa-miR-148b-3p, hsa-miR-149-5p, hsa-miR-150-5p, hsa-miR-153-3p, hsa-miR-155-5p, hsa-miR-15a-5p, hsa-miR-15b-5p, hsa-miR-16-5p, hsa-miR-17-5p,
hsa-miR-181a-5p, hsa-miR-181b-5p, hsa-miR-181c-5p, hsa-miR-181d-5p, hsa-miR-182-5p, hsa-miR-18b-5p, hsa-miR-191-5p, hsa-miR-192-5p, hsa-miR-195-5p, hsa-miR-196a-5p, hsa-miR-196b-5p, hsa-miR-19a-3p, hsa-miR-19b-3p, hsa-miR-200b-3p, hsa-miR-200c-3p, hsa-miR-204-5p, hsa-miR-20a-5p, hsa-miR-21-5p, hsa-miR-211-5p, hsa-miR-215-5p, hsa-miR-221-3p, hsa-miR-222-3p, hsa-miR-23a-3p, hsa-miR-23b-3p, hsa-miR-24-2-5p,
hsa-miR-26b-5p, hsa-miR-296-5p, hsa-miR-29a-3p, hsa-miR-29b-3p, hsa-miR-29c-3p, hsa-miR-30a-5p, hsa-miR-30c-2-3p, hsa-miR-30d-5p, hsa-mir-31, hsa-miR-31-5p, hsa-miR-320a-3p, hsa-miR-320b, hsa-miR-324-3p, hsa-miR-335-5p, hsa-miR-339-5p, hsa-miR-34a-5p, hsa-miR-34b-3p, hsa-miR-34b-5p, hsa-miR-34c-5p, hsa-miR-365a-3p, hsa-miR-375-3p, hsa-miR-423-5p, hsa-miR-429, hsa-miR-449a, hsa-miR-451a,
hsa-miR-504-5p, hsa-miR-505-5p, hsa-miR-519c-3p, hsa-miR-519d-3p, hsa-miR-615-3p, hsa-miR-630, hsa-miR-7-5p, hsa-miR-93-5p, hsa-miR-96-5p

microRNA set: GO0071310 cellular response to organic substance
